Factor: ZNF384 (zinc finger protein 384)
Species: Homo sapiens
Database: ChIP-Atlas target genes
Method: ChIP-seq peaks within 1 kb of the transcription start site, averaged over public experiments; at most 1,000 genes are listed

Genes ranked by mean peak score (1000):
ZDHHC5, PAK1IP1, C6orf52, UBE2F, CDK12, RMND1, DCPH1, ZNF106, RACGAP1, TOMM40L, KLHDC10, DCAF1, SENP7, GMFB, ING3, AP2M1, TRIM11, H4C3, GDF5, POLR3A, CCT5, ATPSCKMT, VCF2, SAP30, MARS1,
ARHGAP9, RFWD3, SSR3, CANT1, ALG10, CCDC12, HIF1AN, HMBS, TYK2, EIF4E, BRIP1, SCN1A, TPRA1, SPA17, SIAE, TRIM23, TRAPPC13, SHLD3, EHBP1, DHPS, XPNPEP3, ST13, TTC9C, HNRNPUL2, WDR43,
ZCCHC3, PIK3C3, TIPE2, SAMD1, ZNF638, SFMBT2, SF3B3, COG4, SLC7A11, FXR2, CLN3, FNDC3A, ACTB, KPNA2, GTF2I, GLO1, ABI1, HNRNPD, UBXN6, EFHD1, ZUP1, ALG10B, PIK3CA, TTLL5, ERG28,
SAPCD2, MORF4L2, RERE, BLOC1S5, TMEM248, TNPO2, CLTC, BTRC, PRRC2A, P3H4, FKBP10, CASP8AP2, TRAM1, PEX2, AGPAT4, RAD52, SF1, PTPN2, ARIH2, EIF2S3, TMED7-TICAM2, TMED7, UQCC6, MTPAP, HOXC5,
MCL1, CHD2, ELF1, SNRPC, MMS22L, SUPT16H, ABCB6, PCBP1, TXN2, CLASP1, TFG, LYRM4, FARS2, TMT1A, COMMD1, NOL8, CENPP, CIC, CCT4, OTUD5, OR1F1, ATG4C, MARCHF7, CEP128, CBR4,
ESAM, MIDEAS, RAB5C, PDIA6, PPP1R8, SPRED2, UBTF, SAR1A, WBP4, MATR3, CAND1, C10orf143, TRIOBP, UQCC4, YJU2, PRR12, SNRPE, PAIP2B, DNAJC4, ZNF627, COQ3, PDGFRL, RWDD2B, TROAP, SCN3A,
SPAG4, STAG2, LENG9, PLPP3, CCNB3, AFF4, YLPM1, GSN, TBCC, BICRAL, CHSY1, CTNND1, GAPDH, ASXL1, PANK1, ZNF227, APOLD1, TIMM13, ATG101, RGPD8, RGPD5, SEM1, ERCC1, TMEM80, DEAF1,
SLC2A3, SMC4, IFT80, TMEM260, NF2, TXNDC12, BTF3L4, MYNN, LPIN2, MLXIP, TANK, ZNF799, ADAR, WDR77, ATP5PB, GNE, MTMR9, NME1-NME2, NME1, SNRNP35, DMWD, ZBTB22, MED18, PATL1, SRI,
NICN1, ZNF830, CCT6B, BUB1B-PAK6, HOOK2, UQCRB, TFAP4, PPP5C, ANKRD54, MBNL1, RNF144A, SLC35E2B, FBXO11, ZC3H12D, SLC25A30, ZFP62, UBE2T, EPC1, TTI2, ZMYM6, DHRS3, ABTB3, SIRT4, RNF44, GPR183,
GNAT2, AMPD2, INTS13, FGFR1OP2, PPP2R5C, JAK1, NDST2, KMO, LIMS1, ALPK1, WDPCP, MDH1, WDR70, PCYOX1, ATF7IP, TMED5, CCDC18, TYSND1, CSNK1G3, DPYSL3, NKX2-5, EXOSC3, SMG8, POLDIP3, BCL11A,
GDI2, ASXL2, SLC39A1, CREB3L4, IGF2BP1, APOBEC3D, TCF4, TAF8, H4C15, H4C14, SLC17A5, PSMC3IP, ZBTB40, C20orf96, ZNF397, RPS15A, ACTR2, TRIM52, CDK17, EXOSC8, ALG5, E2F2, GANAB, RBBP5, PLIN3,
SCNM1, LYSMD1, SARAF, SLU7, GPR19, STX16, GSTA4, PLBD2, MOB1A, FKBPL, RPN1, COQ8A, POMT2, GSTZ1, MAT2B, SMARCA5, CLASP2, PIK3R4, KAT5, SRP72, SEPSECS, NARS1, EYA3, PROCA1, RFFL,
TOMM20, VPS13C, PRR13, SYT12, CCNB2, ANKRD39, DDX52, USP1, WDR74, SMIM19, SLC20A2, USP18, TMEM156, SCML1, NAB1, MICA, H3C12, STIL, ELP6, SEH1L, PHTF1, MED7, CLCF1, PARP2, SMARCC2,
NSUN4, NAA25, SUPV3L1, UBR1, MCUB, ZNF57, RPL23A, OSBPL1A, NOL10, JHY, GPR85, OXSR1, GOLGA3, SPSB1, HARBI1, ATG13, SS18L2, OSGEPL1, HSPH1, MYL6, MAP3K7, COX7C, SGF29, NDUFAF1, TNRC6A,
TINF2, ZNF613, ATF3, TANGO6, NGDN, ZFP36L1, CCDC57, EBF1, SPATA2, SULT1A1, SMARCD2, RPL19, HNMT, USP45, RFX2, ZBED8, NOP58, TBC1D4, NAA38, DPAGT1, TRIB3, CCDC124, DOK2, NDUFA10, ZSWIM4,
SACS, TNRC18, TMCO6, TK1, PSMD1, OSBPL11, LCP1, HINT2, ZNF398, RPL27, BICRA, WDR87, SIPA1L3, MRPL1, SKA2, PRR11, ARPC3, PSMB4, NFIA, CXCR4, PATZ1, ZZZ3, MED6, SLC12A2, CATSPERZ,
DENND4A, AXDND1, SH2D3A, SCN2A, ITPKB, NCAPH, CETN3, VPS33B, GABPB2, CREBBP, CCN2, ACVR2A, EGR2, MORF4L1, SLC35E2A, LSG1, EMC4, RAD51AP1, FERRY3, SEPTIN9, CAMKK2, KRTAP2-3, TMX2, MED19, RPS23,
ATP6AP1L, STRADA, WEE1, ZNF608, POLR3E, PES1, LAPTM4B, NLK, MSX2, MOCS3, DPM1, NR2C2AP, FAM156A, NCOA7, KPNA6, TMED1, PPP2R1A, AIP, H2BC10, ZNF789, GADD45B, ZDHHC17, FCSK, ZYX, ABCC10,
PPIL3, RPL6, BRAT1, ZNF207, SH3KBP1, ZNF3, ANKRD28, PCDHGA1, MAP3K13, AIMP1, DCPS, PAGR1, PTPRG, SUGP1, MAU2, GYPC, LPXN, KDM3A, ETFA, CWC22, KLHL12, ACSL5, CALM2, MVB12A, MED16,
ANAPC15, IL6ST, PRDX3, MRPS7, GGA3, EXOSC5, CMSS1, BCKDHA, RPLP0, LOC100287896, LIPT2, LGALSL, COP1, SMG5, DHTKD1, SSU72, C21orf58, RNF121, LOC100133315, NUP205, HDAC8, CEP250, MTAP, TRMT112, PRDX5,
ZHX1, DYNC2I2, SLC39A3, TIMM9, KIAA0586, TMBIM1, FZD9, ECT2, ZNF25, MRPS11, MRPL46, EIF4H, USP48, ATP5MG, SPRY4, BLCAP, MTREX, DHX29, ZFP91, SPTBN4, ING1, TAGAP, KAT7, ZRANB2, FARSB,
H4C11, ITFG2, TSNAX, RAF1, CARD8, RPS27A, CLHC1, SH3GL1, LCORL, TMED10, PNN, DIPK1A, ZC3H4, DYRK1A, IPO13, PUM3, CYTH2, INTS4, OSGEP, APEX1, PKN2, GTF2H5, VCF1, MTNAP1, FAM167A,
DYNLL1, GAPVD1, AARSD1, COPS5, NMI, JADE2, RGS1, CREBL2, LYRM1, DCUN1D3, EIF3E, SPG11, GAB2, LRRC70, DNAJA3, TMEM183A, IDH3A, LCMT2, MAPDA, HROB, ZNF335, EN1, PFN2, SCYL3, IFT70A,
TBC1D22A, TBC1D5, DNAJC14, DCAF8, NTNG1, NREP, GGA1, GON4L, SREK1IP1, CWC27, SSBP1, TRIM27, ICAM2, GOSR2, ANP32E, HCAR2, MARCHF2, CCAR1, NUDT5, CDC123, HNRNPL, SLC4A7, SRD5A1, TEP1, RCC2,
FUZ, HNRNPUL1, ANAPC7, CTHRC1, ENOX2, H4C12, ZC3H6, ABCG1, PRRC2B, PRICKLE1, PPEF1, NIPSNAP1, SELENOF, HS2ST1, ZNF839, ILF2, BANP, PI4KB, RPL35A, DRC9, PSMC5, FTSJ3, SHANK2, SOCS5, HMGN4,
CREM, RPS11, ALDH3B1, ZNF425, RPS14, UQCR11, TTC21B, TFCP2, SERPINB6, CYTH1, VPS53, EFTUD2, CCDC107, DNAAF19, ADAT1, NDUFB2, SLC38A10, TMUB2, DDB2, CDIPT, FBXO33, TRMO, RCAN1, SUZ12, CHD3,
ATP6V1E1, TM9SF4, RBMS3, CNKSR3, ENDOG, NEU1, SH3BP5L, PFDN4, TICRR, RPL34, NCK1, UQCC3, LBHD1, PRPF40B, SULT2B1, MIA3, TRAPPC6B, TFPT, PRPF31, PNO1, FAM184A, TUBB, ZNF572, ECH1, SYT11,
RTTN, C3orf86P, MMACHC, CCDC163, MRPL2, KLC4, NDE1, NXT1, COG3, PDAP1, BUD31, KIF18B, NLGN1, H4C8, XRN2, BPNT1, RAC1, EIF3B, RPL22, MRPL27, EME1, SKIC8, ZNF217, MARF1, NRDC,
MED31, C17orf100, ABCB10, TRAF4, SUMF2, CENPA, OXR1, MAST4, KNL1, SUDS3, SAMSN1, PJA2, AHSG, IRAG2, TRIM25, STAT2, JMJD1C, THAP8, RORA, STAM, TXNRD1, RPL21, IRF7, SART3, RBM28,
ISCU, EXOC6, NABP1, ZGRF1, LARP7, IFT74, MOSPD3, TIPIN, MTRNR2L2, PEAK1, HMG20A, PHRF1, STXBP4, COX11, CLPTM1, SLC39A9, MRTO4, ERH, EMC1, EHMT2, C2, SLC35B1, AASDH, PLCL2, ADO,
ATP6V0D1, DHX33, ABI3BP, NMB, NUP85, LBR, CLASRP, SPRTN, EXOC8, DBP, SGMS1, PHF5A, ACO2, TBCK, USP8, SEC24A, NVL, PLAA, SNX16, MED28, NFKBIZ, QPRT, TIMM22, BAG6, RPAP1,
SRSF6, PTCD3, POLR1A, PDE4D, UFD1, PPIL4, CDC45, GAS1, ERICH6, IFT70B, DECR2, COX7A2L, CNIH4, STAM2, PSMC3, MRPL17, ZNF721, VEGFA, PIGG, THOC6, HCFC1R1, UPF2, HEXIM1, CACYBP, INO80C,
TAF6, CNPY4, PRRC2C, MED20, BYSL, HMMR, MRPL54, APBA3, CD48, MCRS1, INKA2, DDX20, PSMB2, ADAM19, WDR82, ZSCAN12, TRAF6, RAG1, POLI, MAPK14, NIF3L1, LANCL2, YIF1B, OSTC, MRPS14,
NR1H2, MPDU1, LOC100996842, ZNF333, CLPB, ALDH16A1, BRPF1, ZEB2, GRIPAP1, ZHX1-C8orf76, CRAMP1, PRND, PARP1, MRPL45, REXO1, NFKBID, ARHGDIB, CCM2, SLMAP, RNPC3, PTK2, ZNF362, TMEM18, DCTN6, MDK,
KDM4C, UGT2B4, SLITRK5, COA1, PREPL, CAMKMT, IQGAP2, DNASE2, DZIP3, CIP2A, POLRMT, LCA5, RPL32, DNAJB4, PLA2G6, DAZAP2, CDC23, RPN2, MROH8, EVI2A, DCTN1, SP1, CCDC28A, UQCRC2, RB1,
KLHL18, KIF9, EIF2S1, ATP6V1D, ILF3, SH2B1, SFSWAP, OR2F1, IFT140, MFN1, TMEM9, ARL1, ARL15, NHP2, CNPY3, SRSF2, MFSD11, GET3, C12orf57, SHC1, CKS1B, ARID4A, WDR75, ZW10, STAU1,
GADD45GIP1, DDX27, VGLL4, ADRB3, COQ7, TNFAIP8, LIN52, RABGEF1, ZHX2, MTRFR, VPS33A, ETFBKMT, CREB5, ALOX5AP, ZCCHC10, H4C4, GADD45G, ATP10D, NPEPPS, UTP25, SP140L, ZFYVE26, PMF1-BGLAP, PMF1, ANKRD40,
SELENOP, ZBTB3, RPS26, IWS1, DIPK1B, NSUN6, PRMT1, MX2, AP3M1, ADK, C5orf22, ALKBH5, SUPT6H, SDF2, RSPRY1, PSME3IP1, GTF2IRD2B, CHD8, MAPK9, CDK13, CWC25, VHL, AKIRIN2, RAP2B, NDC80,
METTL4, SNAPC1, ZNF576, IRGQ, RUFY1, NSUN3, DHFR2, TRIM33, AKAP11, UST, FBRS, UCHL3, PIGV, COMMD6, FAM156B, RBM15, WDR62, PTRHD1, MTRNR2L8, CENPO, ARHGAP11A-SCG5, ARHGAP11A, SEC24C, RUNX1, ZNF438,
NFATC4, KNTC1, NCLN, TDRD3, RPL3, RBPJ, PLEKHA5, PDE12, ZNF497, MOGS, LMAN2, NEMF, H3C6, LSM1, LARS1, BAG4, WDR37, MEX3C, APTX, STIP1, NME7, BLZF1, TRA2A, SUCO, SMG9
